Organism: Mus musculus
Source: Gene Ontology annotations
Aspect: biological process
Evidence codes: IDA direct assay; IMP mutant phenotype

Genes annotated directly (4):
- Ier3: acts upstream of or within, IMP PMID:19923449
- Spn (sialophorin): acts upstream of or within, IDA PMID:11994475
- Trbv13-3 (T cell receptor beta, variable 13-3): acts upstream of or within, IMP PMID:12065512
- Vtcn1 (V-set domain containing T cell activation inhibitor 1): acts upstream of or within, IMP PMID:16914726

Further genes annotated to more specific terms (41):
- Bcl3 (B cell leukemia/lymphoma 3)
- Gbp2 (guanylate binding protein 2)
- Irf4 (interferon regulatory factor 4)
- Ifng (interferon gamma)
- Arg1 (arginase, liver)
- Lyst (lysosomal trafficking regulator)
- Tgtp1 (T cell specific GTPase 1)
- Gbp7 (guanylate binding protein 7)
- Irf8 (interferon regulatory factor 8)
- Irgm2 (immunity-related GTPase family M member 2)
- Slc11a1 (solute carrier family 11 (proton-coupled divalent metal ion transporters), member 1)
- Nkg7 (natural killer cell group 7 sequence)
- Gbp4 (guanylate binding protein 4)
- Igtp (interferon gamma induced GTPase)
- Nras (Nras proto-oncogene, GTPase)
- Bpgm (2,3-bisphosphoglycerate mutase)
- Il4ra (interleukin 4 receptor, alpha)
- Hras (Hras proto-oncogene, GTPase)
- Gbp9 (guanylate-binding protein 9)
- Il4 (interleukin 4)
- Il10 (interleukin 10)
- Tgtp2 (T cell specific GTPase 2)
- Ccdc88b (coiled-coil domain containing 88B)
- Batf2 (basic leucine zipper transcription factor, ATF-like 2)
- Tlr12 (toll-like receptor 12)
- Il12b (interleukin 12b)
- Gbp6 (guanylate binding protein 6)
- Gbp10 (guanylate-binding protein 10)
- Irf9 (interferon regulatory factor 9)
- Il12a (interleukin 12a)
- Gbp3 (guanylate binding protein 3)
- Tspan32 (tetraspanin 32)
- Myd88
- Batf (basic leucine zipper transcription factor, ATF-like)
- Pf4 (platelet factor 4)
- Iigp1 (interferon inducible GTPase 1)
- Enpp1 (ectonucleotide pyrophosphatase/phosphodiesterase 1)
- Il6 (interleukin 6)
- Gbp2b (guanylate binding protein 2b)
- Cd37 (CD37 antigen)
- Cd40 (CD40 antigen)

GO term: response to protozoan
Any process that results in a change in state or activity of a cell or an organism (in terms of movement, secretion, enzyme production, gene expression, etc.) as a result of a stimulus from a protozoan.
Identifier: GO:0001562
Synonyms: response to protozoa; response to protozoon
Parent terms: is a response to other organism
Child terms with annotated genes: defense response to protozoan (41)
